Colon SW-620 BTO:0000675 SW620 NCI60
Homo sapiens, Enrichr library ProteomicsDB 2020

Set type: proteins with high abundance in a cell line or tissue by mass spectrometry
Resource: https://www.proteomicsdb.org/

Genes (256):
AARS1, AASDHPPT, ACBD7, ACD, ADAT1, AFAP1L2, AIFM2, AKTIP, AMOTL2, ANAPC13, ANKRD39, ANKRD54, APOBEC3B, ARHGAP39, ARHGEF12, ARHGEF35, ARHGEF5, ARL2BP, ASPSCR1, BARD1, BCL9L, BCOR, BICD1, CAB39L, CAPN15,
CARD9, CASP2, CASZ1, CBFB, CCDC33, CCDC82, CDC25B, CDC26, CDK8, CHN1, CKS1B, CNPY2, COBL, CREG1, CSPP1, CTNNB1, CTNNBIP1, CUEDC2, DDX39B, DHX38, DNAJC12, DNM1, DPYSL2, EAPP, EDC4,
EIF2AK1, EIF4EBP2, ENO3, EPC1, EPS8L3, ETNK1, EVI5, FAAP100, FAIM, FAM168A, FAM169A, FBXO11, FCER1G, FILIP1L, FKBP1A, FLCN, FOXP4, FUS, GCHFR, GEMIN7, GLUL, GTF2H5, HDAC4, HDAC8, HLCS,
HNRNPA1, HNRNPA3, HNRNPC, HNRNPD, HNRNPF, HNRNPH3, HNRNPL, HNRNPUL2, HPRT1, HSPA12A, IFT20, IFT81, INTS15, IRF2BP2, ITGB8, ITPA, JADE3, KANSL2, KANSL3, KARS1, KBTBD4, KDM6A, KRT23, LATS1, LMTK2,
LRRK1, LYST, MANSC1, MATR3, MCM8, MED31, MED7, METTL2A, MLLT6, MPLKIP, MSI2, MSRB3, MTCL2, MYL6B, MZT1, NABP2, NCAPH2, NDEL1, NFAT5, NOSIP, NSFL1C, NUDT4, NUTF2, OBSL1, OSBP2,
OTUD5, OXR1, PABIR2, PALD1, PANK1, PANK2, PAXIP1, PCBD1, PCBP1, PCBP2, PCGF3, PCGF5, PCGF6, PDLIM3, PDZD11, PEX5, PHF12, PHF21A, PIBF1, PJA1, PLA2G15, PLXNA2, PMF1, POLI, POLL,
POLR1H, POLR2D, POLR2I, PPA1, PPFIBP1, PPIP5K1, PPP1R35, PRTFDC1, PSPH, PTMA, PUS3, PYGO2, RAI1, RBBP4, RBBP7, RBM4B, RBM8A, RBP1, REPIN1, REST, RFWD3, RGL2, RNASEH2C, ROBO1, RP9,
RPAIN, RPL32, RPP25, RSBN1L, RUNX1, SCAND1, SENP6, SETD5, SF3B5, SIK2, SIX5, SMAD1, SNRNP40, SNRPD2, SNX14, SOX9, SPRYD3, SPTBN2, SREBF2, SRSF2, SRSF3, SRSF5, SRSF8, SS18L2, SSB,
STARD13, STMN1, SUMO1, TAF10, TAF4, TBC1D23, TBP, TBX3, TCEAL1, TCEAL4, TCF12, TCF7L2, TERF2IP, TFCP2, TLE3, TMSB10, TMSB4X, TNC, TNRC18, TNRC6C, TNS3, TP53, TPCN1, TPPP3, TRERF1,
TRIM44, TRMT61A, TSEN15, TTC12, TXNDC17, TXNL4B, TYW5, U2AF2, UBL4A, UPF3A, USP5, VAC14, VGF, VGLL4, WASF1, WDFY2, WDR47, WDR74, WDTC1, WNK2, YAF2, YAP1, YBX1, YPEL5, YWHAB,
YWHAE, YWHAQ, ZBTB2, ZNF3, ZNF385A, ZNF703
